# positive regulation of DNA-templated transcription (GO:0045893)

Organism: Gallus gallus
Source: miEAA, GO Annotations indirect mature

microRNAs (2):
- gga-miR-128-3p
- gga-miR-9-5p
